CNBD2 (Homo sapiens): relations recorded in MSigDB transcription factor motif sets

CNBD2 has its expression controlled by FOXO4; STAT5A.